ZNF189 (zinc finger protein 189)
Homo sapiens, ChEA3 tissue library, pancreas

Content: genes co-expressed with the factor in samples of this tissue

Co-expressed genes (300):
CNTN4, EDEM3, EXOC5, AP5M1, FNBP1L, SACM1L, CLCN3, SLC16A12, KIDINS220, CASD1, DENND11, PREPL, WDR48, VPS41, ZDHHC2, ACVR1C, MGAT4A, ARFIP1, ARMCX3, EFR3A, CERS6, NSF, TMEM260, TMEM181, DUSP16,
LMBRD2, LIG4, MAN1A1, ZNF322, G3BP2, PPP4R3B, RP11-407N17.3, PPP1CB, ATP2C1, ACLY, ZDHHC21, AHCYL1, WASHC4, SESN1, KLHL9, TMEM263, PLCXD3, ARMCX2, HEATR5B, FNDC3A, SLC30A8, SLC4A10, KIF5C, EPB41L5, EHHADH,
SLC2A2, MED23, KLHL2, COPB2, ERO1B, USO1, VLDLR, SPATA18, HOOK1, ABCD3, HSD17B4, RAB3GAP2, NRCAM, C2CD5, ATF2, KCNJ16, SOAT1, IGSF11, GLP1R, MEGF9, KIAA0232, LYSMD3, PAFAH1B1, ATP10D, PJA2,
FAM47E-STBD1, RGL1, TCAIM, ATP6V1A, RTL5, SEC31A, HCFC2, CASR, G6PC2, CERT1, RRM2B, RCBTB1, ZNF132, B3GALT2, YTHDF3, PNRC2, ROBO2, METTL14, OTOGL, USP41P, ETNK1, TSPYL5, C14orf132, UBXN4, PDCD4,
SIK2, PPP3CB, ELMOD2, TRAPPC11, GPR148, RAB9B, CBR4, PTAR1, MTMR6, CREBL2, TMEM184C, SEC22B, KLHDC10, ZHX1, KIFAP3, ACTR8, SNAP91, RALGAPA2, ZFP62, CDC50A, CLINT1, TM9SF2, EXD2, ZMYND11, GLS,
DMXL1, ENTPD4, APPBP2, GLRA1, FBXO38, SCG2, SIM1, KAT2B, SH3GL2, ATP6V1B2, GCNT4, ELP1, SKIC3, SCAMP1, DNAJC6, SPOPL, CGGBP1, COPA, CDK14, SMARCA5, INPP5F, PLXNC1, LRRTM3, SORT1, P2RY1,
TDP2, ENTPD3, MMUT, STXBP5, ESYT1, AMACR, APH1B, GRSF1, MAN2A1, CLCN4, TVP23C-CDRT4, DIRAS2, PARM1, YPEL2, ANKRD46, RNF128, SEPTIN2, LACC1, RPRD1A, SOS2, ZPLD1, CD200, NBEA, PRICKLE2, MOB1B,
SGCB, TM9SF3, DYNC1I2, CLTC, SMAD4, TOM1L1, RANBP2, CREB1, ZFYVE9, TOP2B, CPD, TSPAN12, TENM3, NEO1, CPNE3, BTRC, DYNC1LI2, PUM1, SLC16A9, SLC17A6, SNX13, HEATR5A, NPTN, GFPT1, RHOBTB3,
SCARB2, SLC39A6, TRAPPC8, CHRNB2, ALDH1A1, FAR2P2, PRKAR1A, UNC13B, SPART, DCUN1D4, DACH1, AP1G1, KLHL1, TMCC3, UBE2W, ANKRD34C, ATP9A, CMTM4, PCSK2, ATP7A, ZBTB41, SURF4, RIC8B, TUSC3, CAB39L,
ARNT2, TGFBR1, FAM120B, POLR2B, ST8SIA3, CHM, RCAN2, ITFG1, PCYOX1, ATP2B1, TMEM167A, HDHD2, HECTD2, EPB41L3, MYO1B, KIF21A, PIGN, CSDE1, PTEN, GRIA2, ZNF781, TRMT1L, SLC5A4, ASCC3, FUCA1,
GRK3, SEMA5A, VPS54, ANO5, NAPB, RASGRF1, ZNF770, PDE8B, STT3B, PKD2, ARFGEF1, LMBRD1, PRRC1, GALNT8, LNX1, TRIM9, MEI4, NCAM1, TNKS2, ATXN7L3B, NDFIP1, FBXL4, CPNE4, TCAF1, HEPACAM2,
ADCY1, TBC1D9, SEMA6D, TBC1D23, ZSCAN23, GPD2, GOPC, SYT13, CHST9, NBR1, ATP1A1, TRIM23, SLC39A9, ESRRG, ENPP4, MTMR7, AKAP11, RAB3GAP1, ELMO2, UBR3, LNPK, FGD4, RP11-95M15.2, SNX1, CTNNB1
